GO term: pyrimidine-containing compound salvage
Species: Sus scrofa
Database: Gene Ontology annotations
Description: Any process that generates a pyrimidine-containing compound, a nucleobase, nucleoside, nucleotide or nucleic acid that contains a pyrimidine base, from derivatives of them without de novo synthesis.
Identifier: GO:0008655
Parent terms: is a metabolic compound salvage; is a pyrimidine-containing compound biosynthetic process
Child terms with annotated genes: pyrimidine nucleotide salvage (8); thiamine salvage (1)
Aspect: biological process
Evidence codes: IEA electronic annotation

Genes annotated directly (1):
- UCKL1 (uridine-cytidine kinase 1 like 1): involved in, IEA

Further genes annotated to more specific terms (8):
UPP1 CDA UCK1 TPK1 UCK2 UPP2 TK1 NME6
